EGR4 (early growth response 4)
Homo sapiens, ChEA3 tissue library, breast

Content: genes co-expressed with the factor in samples of this tissue

Co-expressed genes (300):
RP11-441M10.1, RP11-69A21.2, RP11-261C10.8, KIF18BP1, CES5A, RPL5P25, SNX19P2, FAM163B, ZNF215, TMEM105, RP11-1437A8.7, RP11-23E10.7, LL0XNC01-37G1.2, RP11-810F22.1, RP11-16P20.2, ARF1P1, RP11-266E8.2, NOC2LP2, OR4G11P, GU182343.1, GAPDHP53, FAM166AP1, CTB-164L20.1, LRIT2, KRTAP22-1,
REXO1L9P, RP5-933K21.2, RP11-728L1.1, TUBB4BP5, KRT8P46, VENTXP2, CACNB1, MPTX1, MC3R, AL672296.1, KRT19P3, RP11-292K15.2, TRIM51CP, RPS27P5, IGHVIV-44-1, RP11-383G10.1, RP11-453N3.1, FAM47C, OR52Y1P, CYMP, USP17L3, CH507-254M2.4, RP11-476I15.5, RP11-702L6.1, KNCN,
RP11-589C21.1, OR5BC1P, RP11-562I5.1, RP11-598O12.1, RP4-809F18.1, COQ5, RP11-882I15.1, HOXB2, CHEK2P4, RP11-312A15.1, DNAJB8, IQCF2, RP11-583F24.6, RP1-278E11.3, LIN28AP1, AC006355.3, AC130709.1, PGAM4P1, DPRXP7, ASMT, RPL23AP73, CYP1D1P, OPN1LW, RP11-169E6.3, KIR2DS4,
DPPA5, RP11-203F10.1, PGAM1P12, RP11-15J23.1, RP11-93B21.1, CCM2, RFC5P1, RP11-17M15.2, RP11-274J2.1, NAIF1, MTCO2P7, AC023347.2, LRP5L, RP11-349A22.2, SLC25A6P6, OR7E19P, RP11-551G24.3, CDCA4P2, RP4-764D2.1, PRAMEF28P, IL18RAP, ZNF734P, HM13, OR5AN2P, RP11-509P12.1,
WDR82P1, KRTAP6-3, OR4F14P, RP11-506B6.5, ATP5MC1P7, TRIM64C, RP11-342M3.2, MTATP6P27, ASH2LP1, OR4G2P, CTD-2356P16.6, RP11-467J12.3, OR2U1P, COLGALT2, EIF3KP2, LDHAL6B, RP11-959F10.4, SALL1P1, FAM170A, RPS19P6, OR1R1, RP5-884C9.3, RPL7AP25, MTCYBP17, CACNG3,
RP11-299H22.3, ODF1, TRIM68, SLC9A3P3, RPS26P30, CABYRP1, XTBD1, CTD-2535P7.2, RP5-1068B5.1, RIPPLY1, CSNK1A1P1, CTD-2195M15.1, OR4F16, OR4F29, GEMIN8P3, RP11-68E19.1, RPL17P3, PTGER4P2, TMCC2, AC080125.1, RPSAP11, DHX9P1, NACAP5, OR4K8P, TSPAN32,
TFDP3, RP5-926E3.1, FAM86C2P, PKMP5, AC097374.2, SCN11A, OR51V1, DUTP7, OR4D8P, RP11-177C12.4, RP11-322E11.1, RP11-321E2.11, RPL36AP29, RP11-119J18.1, CTD-2557P19.4, OCA2, OR8J2, RP11-45J1.1, LL22NC03-23C6.12, CIAPIN1P, OR13H1, MTCO1P7, RP11-696F10.1, ACTN4P2, ALG1L8P,
OR7D4, IGHV7-56, CNDP2, RP3-412A9.15, OR11G2, DEFT1P, RP11-392L5.2, AF013593.1, RP11-463H24.1, OR1D3P, REXO1L12P, RP11-40F6.1, IGKV1-37, IGSF22, RP4-800O15.3, RP11-632K20.6, UBTFL5, BEAN1, LILRA3, RP11-77I22.4, MRPL15P1, PRG2, RP11-77B22.1, KIF1C, RP4-738P11.4,
RP1-161N10.1, RP11-294C11.10, RPL13P4, ILF2P2, RP11-715L17.1, AC073551.1, PGAM1P1, CEP89, ACR, ARHGAP44, CTC-394G3.2, KRT8P9, RP11-402G3.6, RP11-579D7.8, TOMM22P6, FAM181B, KRT43P, OR9K2, CABYR, FMO10P, OR4K3, DNM1P30, RP11-1166P10.6, RP11-466F5.9, RP11-39C10.1,
OR2M4, HTR7P1, HMCN2, ACTL7A, RP11-364B6.2, CAP2P1, KB-1572G7.4, IQSEC3, MRGPRD, MTATP6P9, AC130464.1, CTA-714B7.4, SUPT20HL1, CH507-145C22.2, SHPK, CH17-39B16.2, MYO7A, CDK2AP2P3, RP11-723O4.3, CTD-2021A8.2, PIEZO1P2, RP4-614C10.4, C20orf202, CTAGE7P, DEFB115,
AC006499.1, RP13-539F13.2, IGKV1D-37, IQCF4P, ZNF461, RPL7P44, OR4A46P, MRPS21P9, RP5-1189B24.1, FBP2, WTAPP1, RP11-146D12.5, OR52K1, CD164L2, MESTP3, BCRP5, AC132008.1, FABP5P14, RP1-95L4.4, RPL17P1, KRT8P49, RBPMSLP, VSTM2B, FAM86C1P, CCDC192,
OR4K2, MTCYBP20, RP11-96L14.8, CDK15, CIMAP1A, AKIP1, GBP7, MYO1H, RPL35AP35, PRR9, HMGN2P21, AVPR2, RP4-673D20.3, XKR3, IL9RP4, USP17L20, OR6K2, RPSAP24, CDH16, GSTA8P, CYP2D8P, GLRA4, KRT3, NMUR2, RP11-113D19.9
